Gene set: GOBP_REGULATION_OF_EPIDERMIS_DEVELOPMENT
Species: Homo sapiens
Database: MSigDB 2026.2.Hs, GO biological process
Description: regulation of epidermis development
Exact source: GO:0045682

Members (58):
ABCA12 ALOX15B AQP3 BMP4 COPS3 CYP27B1 DLL1 DSG1 DSP ELAPOR2 ERBIN ERRFI1 ESRP1 ETV4 EXTL3 FOXC1 GDF3 HOXA7 IL20 KDF1 KLF7 KRT10 KRT14 KRT15 KRT2
KRT36 KRT84 MACROH2A1 MACROH2A2 MAFF MAFG MED1 MIR125B1 NCOA3 NME2 NUMA1 OVOL2 OVOL3 PKP1 PPARD PRKCH REG3A REG3G ROCK1 ROCK2 SFN SFRP4 SGPP1 SHOC2 SPRR5
SRSF6 SULT2B1 TMEM79 TRIM16 VDR ZBED2 ZFP36 ZFP36L1
